Set: Multimerin complex
Species: Homo sapiens
Database: Enrichr library Jensen COMPARTMENTS
Set type: proteins located in a subcellular compartment
Resource: http://compartments.jensenlab.org/

Genes (104):
- 45S
- ABCA7 (ATP binding cassette subfamily A member 7)
- ADD2 (adducin 2)
- AKAP4 (A-kinase anchoring protein 4)
- ALCAM (activated leukocyte cell adhesion molecule)
- ATAT1 (alpha tubulin acetyltransferase 1)
- ATP6AP2 (ATPase H+ transporting accessory protein 2)
- BLK (BLK proto-oncogene, Src family tyrosine kinase)
- BMPER (BMP binding endothelial regulator)
- C1QB (complement C1q B chain)
- C1QC (complement C1q C chain)
- CBLN1 (cerebellin 1 precursor)
- CCL26 (C-C motif chemokine ligand 26)
- CD5L (CD5 molecule like)
- CENPV (centromere protein V)
- CGN (cingulin)
- CGNL1 (cingulin like 1)
- CHD6 (chromodomain helicase DNA binding protein 6)
- CLEC3B (C-type lectin domain family 3 member B)
- CMBL (carboxymethylenebutenolidase homolog)
- COL4A1 (collagen type IV alpha 1 chain)
- COX5A (cytochrome c oxidase subunit 5A)
- CSMD1 (CUB and Sushi multiple domains 1)
- CSN1S1 (casein alpha s1)
- CUX1 (cut like homeobox 1)
- DCTN1 (dynactin subunit 1)
- EGF (epidermal growth factor)
- ELN (elastin)
- EMID1 (EMI domain containing 1)
- EPN1 (epsin 1)
- EVPL (envoplakin)
- EXOSC10 (exosome component 10)
- F5 (coagulation factor V)
- FANK1 (fibronectin type III and ankyrin repeat domains 1)
- FBXO5 (F-box protein 5)
- FCN1 (ficolin 1)
- FGF19 (fibroblast growth factor 19)
- GAK (cyclin G associated kinase)
- GC (GC vitamin D binding protein)
- HLA-DQA1 (major histocompatibility complex, class II, DQ alpha 1)
- HLA-DRB1 (major histocompatibility complex, class II, DR beta 1)
- HNRNPA2B1 (heterogeneous nuclear ribonucleoprotein A2/B1)
- IFIH1 (interferon induced with helicase C domain 1)
- ITGA11 (integrin subunit alpha 11)
- ITGA2B (integrin subunit alpha 2b)
- ITGB3 (integrin subunit beta 3)
- ITGB4 (integrin subunit beta 4)
- KHK (ketohexokinase)
- KLKB1 (kallikrein B1)
- LAMA5 (laminin subunit alpha 5)
- LGALS13 (galectin 13)
- LGALS3 (galectin 3)
- LGALS9 (galectin 9)
- LY6G6F (lymphocyte antigen 6 family member G6F)
- MAPK11 (mitogen-activated protein kinase 11)
- MED14 (mediator complex subunit 14)
- MMP24 (matrix metallopeptidase 24)
- MMP25 (matrix metallopeptidase 25)
- MMP28 (matrix metallopeptidase 28)
- MMRN1 (multimerin 1)
- MMRN2 (multimerin 2)
- MORC3 (MORC family CW-type zinc finger 3)
- MPL (MPL proto-oncogene, thrombopoietin receptor)
- NAGLU (N-acetyl-alpha-glucosaminidase)
- NPTN (neuroplastin)
- PCDH19 (protocadherin 19)
- PDIA4 (protein disulfide isomerase family A member 4)
- PDIA6 (protein disulfide isomerase family A member 6)
- PF4 (platelet factor 4)
- PLAU (plasminogen activator, urokinase)
- PLCL1 (phospholipase C like 1 (inactive))
- PMS1 (PMS1 homolog 1, mismatch repair system component)
- PMS2 (PMS1 homolog 2, mismatch repair system component)
- POMT1 (protein O-mannosyltransferase 1)
- POSTN (periostin)
- PPBP (pro-platelet basic protein)
- PRDX2 (peroxiredoxin 2)
- PROC (protein C, inactivator of coagulation factors Va and VIIIa)
- PRSS1 (serine protease 1)
- PTPRT (protein tyrosine phosphatase receptor type T)
- RALGDS (ral guanine nucleotide dissociation stimulator)
- RAP2A (RAP2A, member of RAS oncogene family)
- RO60 (Ro60, Y RNA binding protein)
- RUVBL2 (RuvB like AAA ATPase 2)
- S100A9 (S100 calcium binding protein A9)
- SCUBE2 (signal peptide, CUB domain and EGF like domain containing 2)
- SELP (selectin P)
- SFTPD (surfactant protein D)
- SH2D3A (SH2 domain containing 3A)
- SNCA (synuclein alpha)
- SNCG (synuclein gamma)
- SNRNP70 (small nuclear ribonucleoprotein U1 subunit 70)
- SPARC (secreted protein acidic and cysteine rich)
- STK24 (serine/threonine kinase 24)
- SUB1 (SUB1 regulator of transcription)
- TBL1XR1 (TBL1X/Y related 1)
- THBS1 (thrombospondin 1)
- TNIK (TRAF2 and NCK interacting kinase)
- TRIM24 (tripartite motif containing 24)
- TRIM33 (tripartite motif containing 33)
- VEGFB (vascular endothelial growth factor B)
- VWF (von Willebrand factor)
- YARS1 (tyrosyl-tRNA synthetase 1)
- ZNF398 (zinc finger protein 398)
